# dysgraphia

Organism: Rattus norvegicus
Source: Rat Genome Database disease ontology annotations
Evidence codes: ISO sequence orthology

A writing disorder that involves a deficiency in the ability to write where the writing is distorted or incorrect, spelling difficulty, poor handwriting or trouble putting thoughts on paper.

Genes annotated directly (1):
- Trmu (tRNA mitochondrial 2-thiouridylase): ISO from ClinVar PMID:19732863

Identifier: DOID:4540
Parent terms: is a writing disorder
